# 2-oxoglutarate metabolic process

Organism: Schizosaccharomyces pombe
Source: Gene Ontology annotations
Aspect: biological process
Evidence codes: IBA biological aspect of ancestor; IEA electronic annotation; ISS sequence or structural similarity

The chemical reactions and pathways involving oxoglutarate, the dianion of 2-oxoglutaric acid. It is a key constituent of the TCA cycle and a key intermediate in amino-acid metabolism.

Genes annotated directly (4):
- kgd4 (mitochondrial ribosomal protein Ymr1): involved in, IEA; IBA
- dld1 (dihydrolipoamide dehydrogenase Dld1): involved in, IBA
- caa1 (aspartate aminotransferase): involved in, ISS
- maa1 (aspartate aminotransferase Maa1): involved in, ISS

Identifier: GO:0006103
Synonyms: 2-ketoglutarate metabolic process; 2-ketoglutarate metabolism; 2-oxoglutarate metabolism; alpha-ketoglutarate metabolic process; alpha-ketoglutarate metabolism; alpha-oxoglutarate metabolic process
Parent terms: is a dicarboxylic acid metabolic process
